Set: Walker-Warburg Congenital Muscular Dystrophy
Species: Homo sapiens
Database: Harmonizome dataset DisGeNET Gene-Disease Associations
Link: https://www.disgenet.org/browser/0/1/0/C0265221
Set type: disease
Association: gene-disease associations curated from genetic association studies
Measurement: genetic association by data aggregation from genome-wide association and other genetic association studies

Genes (21):
- EGF (epidermal growth factor)
- ANO5 (anoctamin 5)
- RXYLT1 (ribitol xylosyltransferase 1)
- COL4A1 (collagen type IV alpha 1 chain)
- POMT2 (protein O-mannosyltransferase 2)
- CRPPA (CDP-L-ribitol pyrophosphorylase A)
- LARGE1 (LARGE xylosyl- and glucuronyltransferase 1)
- GMPPB (GDP-mannose pyrophosphorylase B)
- POMGNT2 (protein O-linked mannose N-acetylglucosaminyltransferase 2 (beta 1,4-))
- B3GNT1
- POMT1 (protein O-mannosyltransferase 1)
- B3GNT2 (UDP-GlcNAc:betaGal beta-1,3-N-acetylglucosaminyltransferase 2)
- FKRP (fukutin related protein)
- FKTN (fukutin)
- POMK (protein O-mannose kinase)
- DAG1 (dystroglycan 1)
- POMGNT1 (protein O-linked mannose N-acetylglucosaminyltransferase 1 (beta 1,2-))
- B3GALNT2 (beta-1,3-N-acetylgalactosaminyltransferase 2)
- ALG1 (ALG1 chitobiosyldiphosphodolichol beta-mannosyltransferase)
- LAMA2 (laminin subunit alpha 2)
- ZC4H2 (zinc finger C4H2-type containing)
